GO term: NADH dehydrogenase activity
Species: Candida parapsilosis CDC317
Database: Gene Ontology annotations
Description: Catalysis of the reaction: NADH + H+ + acceptor = NAD+ + reduced acceptor.
Identifier: GO:0003954
Parent terms: is a oxidoreductase activity, acting on NAD(P)H
Child terms with annotated genes: NADH dehydrogenase (ubiquinone) activity (8)
Aspect: molecular function
Evidence codes: IEA electronic annotation

Genes annotated directly (1):
- CPAR2_802640 (uncharacterized protein): enables, IEA

Further genes annotated to more specific terms (8):
ALI1 CapafMp11 CPAR2_200690 FESUR1 nad3 nad4 nad5 NDH51
